# Placodal cranial sensory ganglia, Neural crest

Organism: Mus musculus
Source: singleCellBase
Tissue: Neural crest

Markers, PMID 31116992 (1):
- Phox2b (paired-like homeobox 2b)

Papers: An Atlas of Vagal Sensory Neurons and Their Molecular Specialization
